# pancreatic mucinous cystadenoma

Organism: Rattus norvegicus
Source: Alliance of Genome Resources disease annotations
Evidence codes: IEA electronic annotation

Associated genes (1):
- Kras (KRAS proto-oncogene, GTPase): implicated via orthology, IEA based on KRAS (Hsa)

Identifier: DOID:7235
Synonyms: pancreatic mucinous cystic neoplasm
Parent terms: is a pancreatic cystadenoma
